Organism: Homo sapiens
Source: MSigDB 2026.2.Hs, GO molecular function

Members (92):
NDUFA5, NQO1, MT-ND4L, CYB5R2, PYROXD1, MICAL1, NDUFA2, NDUFV2, AKR1C2, NQO2, NDUFS4, DUOX1, POR, NDUFB1, NDUFA1, NDUFS3, NOX5, CYB5R4, NDUFA8, NDUFB3, NDUFS2, NCF2, NDUFB10, MT-ND1, DUOX2,
NOX4, NDUFB6, NDOR1, CYBA, VAT1L, COXFA4, NDUFB8, NOX1, NOS3, AKR1C3, AKR1C1, TP53I3, AKR1C4, ADH4, CYB5R1, NDUFV1, NDUFC2, NNT, NDUFS5, CRYZ, MT-ND2, MT-ND6, ALDH7A1, NDUFA7, NDUFS7,
RTN4IP1, NDUFA10, NDUFB4, CBR4, CBR1, AIFM3, MTRR, NCF1, CYB5RL, NDUFB2, NDUFV3, AMBP, NDUFB7, TXNRD1, MIOX, MICAL2, CYBB, AIFM2, NDUFA9, NDUFB5, NDUFS1, AIFM1, NDUFC1, RNLS, NDUFB9,
CBR3, KMO, DHRS4, NDUFS8, CYB5R3, NDUFS6, DCXR, VAT1, NDUFA12, NDUFA3, MT-ND4, NDUFA6, MT-ND3, NOX3, ENOX1, FMO5, MT-ND5

Gene list: GOMF_OXIDOREDUCTASE_ACTIVITY_ACTING_ON_NAD_P_H
oxidoreductase activity, acting on NAD(P)H
Exact source: GO:0016651
